Organism: Homo sapiens
Source: Enrichr library Rare Diseases GeneRIF ARCHS4 Predictions
Set type: genes associated with a disease
Resource: https://www.ncbi.nlm.nih.gov/gene/about-generif

Genes (200):
RPS6KA1, KDM6B, LAPTM5, ARHGAP45, CSK, DOK3, WAS, GBP2, PARP10, LGALS9, SEPTIN9, TLR2, GRK6, LRCH4, TAP1, HLA-B, CYBA, TFE3, EHBP1L1, PTPN6, TLR4, ARHGEF2, SUN2, OSCAR, ADAM8,
ELF4, NCF1B, PRMT2IP, IL10RA, FLII, AMPD3, SIPA1, STX11, TCIRG1, ITGAX, CHST15, IFNGR2, TNFRSF1B, SHKBP1, ALOX5, MSN, SIGLEC9, ELL, PIK3AP1, CTSZ, RELB, N4BP1, MGAT1, HLA-E, PILRA,
TNFAIP2, CHMP4B, FBRS, ARHGEF1, ZYX, ADGRE5, DENND4B, TEP1, EHD1, CRTC2, PLCB2, ARAP1, GNAI2, GAK, ARRB2, FMNL1, SBNO2, SMAP2, OGFR, LRP10, ADGRE2, STAT6, PLEKHO2, AOAH, TRAF1,
MYO1G, CYTH4, UNC93B1, WDR81, EML3, NINJ1, TNIP1, LILRB3, HCLS1, GPSM3, TYK2, NLRC5, SH3BP1, IL4R, PBX2, SECTM1, CSF2RB, RELT, TBC1D2B, PIK3R5, TYMP, EMILIN2, MAP2K3, FGR, NFAM1,
TOM1, NCKAP1L, SQOR, KDM2A, APOBR, CHST11, PNPLA6, DOCK2, SPI1, ANAPC2, PPP6R1, MAPKAPK2, RASSF5, ZC3H12A, MCL1, ZNF710, UPF1, PLEKHM2, AP5B1, SLC15A3, UNC13D, ARHGAP4, RAB35, CEBPB, DHX58,
SIRPA, VSIR, GMIP, NADK, GRAMD1A, GRK2, NOD2, RIN3, DNM2, CD4, NFKB2, ZDHHC5, ISY1-RAB43, KLF13, MYO9B, WIPF1, TLN1, MAN2B1, RAPGEF1, LILRB2, TICAM1, ADCY7, TRAPPC10, IRF5, GRN,
HELZ2, STK40, STXBP2, MAP3K3, FURIN, LCP2, NCF1, VASP, NBEAL2, ANXA11, TLR8, THEMIS2, ZDHHC18, NCF1C, MYO1F, CYTH1, HCK, IL17RA, TGFB1, FOSL2, PPP1R18, CMTR1, LYN, RHOG, CTDSP1,
STAT5A, NCF2, XPO6, C5AR1, EFHD2, CCR1, BCL3, TRIM25, TMEM127, MYH9, LCP1, KHNYN, ARHGAP30, ARHGAP27, IGF2R, CTSS, ACSL1, LITAF, PIM3, RNF19B, HLA-A, PRKCD, TNFRSF14, MX2, PFKFB3

Gene set: Acute promyelocytic leukemia
